Disease: Aortic Aneurysm, Abdominal
Species: Homo sapiens
Database: DisGeNET, all sources
UMLS: C0162871
Class: Disease or Syndrome

Score 0.3 or more (16):
MMP9 MMP14 SOD2 DAB2IP AGT ELN AGTR1 ACE2 LOX PTGS2 COL3A1 NCF1 ACE MMP2 MMP3 CCL2

Score 0.1 to 0.3 (42):
- SERPINE1 (serpin family E member 1)
- CSF2 (colony stimulating factor 2)
- SELL (selectin L)
- TIMP4 (TIMP metallopeptidase inhibitor 4)
- NOS2 (nitric oxide synthase 2)
- EHF (ETS homologous factor)
- P2RY12 (purinergic receptor P2Y12)
- LRP1 (LDL receptor related protein 1)
- TGFBR2 (transforming growth factor beta receptor 2)
- LDLR (low density lipoprotein receptor)
- TGFBR1 (transforming growth factor beta receptor 1)
- FBN1 (fibrillin 1)
- ERG (ETS transcription factor ERG)
- IL6R (interleukin 6 receptor)
- TGFB3 (transforming growth factor beta 3)
- ACTA2 (actin alpha 2, smooth muscle)
- SMAD3 (SMAD family member 3)
- MYH11 (myosin heavy chain 11)
- MYLK (myosin light chain kinase)
- TGFB2 (transforming growth factor beta 2)
- PCIF1 (phosphorylated CTD interacting factor 1)
- SLC30A8 (solute carrier family 30 member 8)
- CDKN2B-AS1 (CDKN2B and CDKN2A antisense cis and trans regulatory RNA 1)
- ANGPT2 (angiopoietin 2)
- APOE (apolipoprotein E)
- VPS51 (VPS51 subunit of GARP complex)
- CRP (C-reactive protein)
- FOXE3 (forkhead box E3)
- IL1B (interleukin 1 beta)
- IL6 (interleukin 6)
- IL10 (interleukin 10)
- MAT2A (methionine adenosyltransferase 2A)
- MTHFR (methylenetetrahydrofolate reductase)
- PRKG1 (protein kinase cGMP-dependent 1)
- SPP1 (secreted phosphoprotein 1)
- TIMP1 (TIMP metallopeptidase inhibitor 1)
- TNF (tumor necrosis factor)
- MFAP5 (microfibril associated protein 5)
- PTPN22 (protein tyrosine phosphatase non-receptor type 22)
- ANKRD44 (ankyrin repeat domain 44)
- NSMCE2 (NSE2 SUMO ligase component of SMC5/6 complex)
- ANKRD44-IT1 (ANKRD44 intronic transcript 1)

Score below 0.1, mostly text-mined (527):
TIMP2, HIF1A, TNFRSF11B, PLG, TIMP3, HLA-DRB1, IL1A, IL17A, MAPK8, REN, CST3, HMOX1, LCN2, LEP, NOTCH1, PPARG, SORT1, TGFB1, VEGFA, SIRT1, SMUG1, ACTB, AR, CASP1, CD68,
IFNG, CXCL8, MMP12, MPO, MT-CO2, MAPK3, THBD, TLR4, PCSK9, MIR145, MTCO2P12, AGER, ALOX5, BGN, CDKN2A, CCR5, CPB2, CCN2, CTSK, DCN, DPP4, GCG, HMGB1, IL18, LGALS3,
LPA, LRP5, MMP13, NOS3, PCYT1A, SERPINF1, PIK3CA, PIK3CB, PIK3CD, PIK3CG, SERPINF2, CXCL12, STAT3, ADAM17, TAGLN, THBS1, TP53, VCAM1, RIPK1, AIM2, NOX4, ACSS2, NLRP3, RBM45, MIR15A,
MIR205, ACR, APOA1, BAK1, BAX, BCL2, CAD, CASP5, CAT, CDKN2B, CETP, MAPK14, VCAN, CSTB, CTLA4, CTSS, CYBB, CYP19A1, DHFR, EGR1, ELANE, ELAVL2, ESR1, F10, FCGR3A,
FCGR3B, FGF2, GLP1R, GZMB, HLA-A, HLA-B, HLA-DQA1, HLA-DRB3, HP, ICAM1, IFNA1, IFNA13, IL1RN, IL4, CXCR2, ITGAX, JUN, MFAP4, FOXO4, MMP7, MMP8, MMP10, NHS, CCN3, PDGFA,
PECAM1, PGR, SERPINA1, PLAU, PRKAA2, MAPK1, MOK, RENBP, SELENOP, TXN, UQCRFS1, VDR, CXCR4, PLA2G7, LTBP4, KLF4, ADIPOQ, FBLN5, CYSLTR1, RALBP1, RIPK3, MPRIP, PLA2G15, DUOX2, FOXP3,
IL23A, DUOX1, SMYD2, EHMT1, ADM2, ACCS, MIR155, MIR195, MIR21, MIR29B1, MIR29B2, MIR30A, MIR30C2, MIR33A, CCR2, ZGLP1, PGR-AS1, CERNA3, SERPINA3, ABCA1, ABO, ACLY, ADAM8, ADAM10, ADM,
PARP1, ADRA2B, ADRB2, AP2A1, AEBP1, AGTR2, AHCY, AKT1, ALOX5AP, ANGPT1, ANXA2, APOH, APRT, FASLG, AQP1, ABCC6, ARG1, BMAL1, ARR3, ARSA, ATM, AVP, BLVRA, KLF5, BTK,
C3, MYRF, CASP8, CASR, CAV1, RUNX2, CD1D, CD8A, CD14, CD19, CD22, CD28, CD36, CD40, CD40LG, CD44, CD59, CD69, CTSC, CGA, CMA1, CCR6, CCR7, LTB4R, CNN2,
COL1A2, COL5A2, CORT, CREBBP, CRK, CSF1, CTSB, CTSH, CTSL, CX3CR1, CXADR, CYP2J2, DDIT3, DECR1, DNASE1, DNMT1, DNMT3A, E2F4, PHC1, EFNA5, EGFR, EIF4E, EP300, ESR2, ETS1,
EZH2, F3, FABP4, PTK2B, FBLN2, FCER1A, FCGR2B, FCGRT, FOXO1, FLNA, FLT1, FOS, FOSB, MTOR, GAA, GABPA, GAPDH, UTS2R, GPX4, GYPA, GYPB, GYPE, HDAC1, HLA-DOA, HLA-G,
HMGCR, HNF4A, SLC29A2, HPGD, HPN, HES1, HSPA5, HSPD1, HSPG2, IARS1, ICAM2, IGKC, IL1R1, IL2, IL2RA, CXCR1, IL9, IL12B, IL13, ISG20, ITGAM, ITGB2, JUNB, JUND, KLK1,
RPSA, LTA4H, LTB, LTC4S, MCAM, MDK, MFAP1, MIF, NR3C2, MMP1, MNDA, MTHFD1, MTRR, MUC5AC, MYO9B, PPP1R12A, NF1, NFE2L2, NFIB, NKTR, NONO, NOTCH3, NPPB, NRAS, OA3,
PRDX1, SERPINB2, CNTN3, SERPINA5, PDE3B, PEPD, PF4, PIN1, PLAT, PPARA, CTSA, PPIA, PRKAA1, PRKAB1, PRKAR1A, PROC, PRTN3, PSMB8, PSMD7, PTEN, PTGER4, PTH, PTPRC, PTX3, PVT1,
PLAAT4, OPN1LW, S100A8, CCL4, CCL8, CCL11, CCL18, CCL20, CX3CL1, SELP, SHBG, SLC5A2, SLC16A1, SMARCA4, SOD1, SOX9, SPG7, SRD5A1, SRY, STAT1, STAT5A, STAT5B, STIM1, STK11, ABCC8,
TAF1, PRDX2, TFAP2A, TK1, TLR2, TLR3, TM7SF2, TMSB4X, TNFAIP6, CRISP2, HSP90B1, TWIST1, TYROBP, UCP2, VIM, VTN, VWF, XBP1, ZIC3, ZBTB16, ZNF148, PXDN, AIMP2, KAT6A, NR4A3,
FGF23, AAAS, PLA2G10, SPARCL1, RECK, FCN3, TP63, TNFSF14, IL18R1, KAT2B, APLN, MBD4, MBD2, KYNU, ARHGEF2, SLC33A1, MSC, TRIP13, GRAP2, NTN1, ADAMTS1, GDF15, PTGES, CCL4L2, NCOR1,
NR1I3, SCO2, HDAC5, EBI3, TSHZ1, TRIM13, RABEPK, LANCL1, ATG7, AHSA1, POSTN, CXCR6, HPSE, HCST, PPARGC1A, UTS2, EBNA1BP2, ADAMTS8, ADAMTS5, CARD8, MMRN1, WDTC1, MCF2L2, ANGPTL2, HEY2,
KAT6B, PADI4, RIGI, RNF19A, LRP10, POLDIP2, NOX1, MCAT, MCTS1, SETD2, PYCARD, SLC25A37, IL17D, GNG2, DYM, IARS2, ADCY10, PAG1, MYDGF, RETN, STARD7, PCBP4, CXCL16, GAS5, ZNF335,
TSPYL2, SLC28A3, XYLT1, IFIH1, ROBO3, FSD1, DHX40, ZC3H12A, COL18A1, FSD1L, KAT8, SPZ1, ABCC11, IL33, EGLN2, EGLN3, TIRAP, TDRD10, OSCP1, FAM3D, PRSS55, ADCY10P1, IL27, KLHL35, HCAR2,
ARMH1, ARSI, SERPINA13P, CCL4L1, MIR126, MIR141, MIR146A, MIR147A, MIR15B, MIR183, MIR191, MIR221, MIR26A1, MIR196B, MIR363, MIR455, CXADRP1, MIR545, POTEF, C20orf181, MIR1260A, AAA1, LUCAT1, LINC00540, RAB4B-EGLN2,
TP53COR1, H3P28
